Transcription factor: ZNF569 (zinc finger protein 569)
Species: Homo sapiens
Database: ChEA3, GTEx co-expression library
Content: the 300 genes whose expression follows the factor's most closely across GTEx samples

Co-expressed genes (300):
CDKL3, TTBK2, MKRN2, MCMDC2, C10orf88, FAM216A, METTL6, MTNAP1, MORF4L1, ZNF583, ZBED8L, DNAJC18, MFF, ZNF420, PAFAH1B1, TDRKH, ZNF546, LINC00662, NEK4, CKAP5, ZNF610, LNP1, ZKSCAN2, ZNF709, AMZ2,
SENP2, ERCC4, PIAS2, MROH8, AFG1L, ZNF233, CIBAR1, ZKSCAN5, GRK4, ZNF829, CCDC91, UBE2N, AGBL3, SRSF12, DDHD1, SNAPC3, ADO, GSPT2, THAP9, SSX2IP, IFT38, CYP51A1-AS1, FAM220A, ABCA17P, ZNF571-AS1,
SPATA7, AARSD1, IFT22, CCDC121, ADNP-AS1, ZFP30, HLTF, NKAPL, FAM161B, KPNA5, PCM1, HYLS1, APPBP2, MTMR9, ZNF570, RAD51C, CWC15, CSRNP2, DDX25, TRMT1L, UBTD2, TSPYL5, HIRIP3, ZNF614, TLCD3B,
TRIM37, ORC3, BSN-DT, AK6, DHX57, WASHC3, PACRGL, PPM1E, LINC02175, KHDRBS3, HEATR4, SRPK2, KIAA0586, C2orf42, COPRS, FAM135B, CUL1, KLHDC9, PMS1, MORN2, ZFHX2, ATAD1, ZNF415, CGRRF1, C16orf86,
DNAJC27, PAIP2, GPR135, SCAND3, YPEL1, IPO5, EFCAB11, KLHL11, GKAP1, SLC4A1AP, TBPL1, KLHDC3, FAM229B, LINC00882, EIF4G3, DRG1, PGP, IFT70A, CETN3, CCSER2, AMZ2P1, CUL2, TDRD6, CEP85L, SBNO1,
DCUN1D1, ZNF555, TPTE2, ZNF607, THAP5, DENND5B, THUMPD3, PRC1-AS1, TNKS, NME5, SUV39H2, PRKAR2A-AS1, PJVK, AP4S1, FAHD2B, DZIP3, ZNF585A, GLIPR1L2, GPBP1, RAD17, EXOC5, OSCP1, GDF9, UBR7, ELP5,
CCDC171, ZFP91, ROCK1P1, EIF4E, MEIOC, CEP76, DPY19L2P4, INCA1, DBIL5P, IFT88, ZNF461, ZMYND12, TEX30, ZNF473, ARHGAP35, ADAM21, ZNF596, ZFAND4, CCDC181, ULK2, TSN, CCT2, SYCE1, ZNF568, PAQR3,
PDZD9, STPG1, CBX1, ZNF677, NDUFV2-AS1, CABLES2, LINC01356, SPATA24, AK9, CCDC7, STKLD1, CENPS, IFT54, PPIL6, CCDC34, DRC5, GTF2A2, PDRG1, LCA5L, ANKRD42, RPS6KC1, MPHOSPH9, CCDC136, LIAT1, CFAP36,
LRTOMT, OTUD6B-AS1, ST7-OT4, MNS1, LEKR1, LRRC73, KDM4D, EPHA6, ARL6, SENP8, ALKBH3-AS1, FUZ, G2E3, ZBTB20, CCDC180, BRAP, CATSPER2, PLAAT1, MARCHF11, PDE6D, DBF4B, ATP6V1E2, KIF9, SPA17, SAC3D1,
CDKL2, LRRIQ3, DPCD, RPGRIP1L, ATP1A4, LRRC27, LINC02125, GARIN5A, CCDC89, C12orf60, FBXO15, SPESP1, ACTR6, C16orf95, GRIK5, ZNF385C, FAM181A, PLD6, PRR19, RFPL3S, MIR9-3HG, HSPA4L, AMN1, ANKRD19P, PIH1D2,
CATSPERE, ZNF821, HSF2BP, NDUFAF7, CUL3, CBY3, ZNF565, HDGFL2, CWC27, CCDC88A, MLF1, CATSPER3, DYRK4, ABHD1, AURKC, DNAJB7, EFCAB5, LINC02395, COIL, DSCR9, SUGP2, MEIG1, THOP1, SOHLH2, BOLL,
FBXW10, HIPK4, DPY19L2P3, OPRM1, PFDN4, PTDSS2, EIF4ENIF1, PPM1J, CCDC197, FSIP1, DDX20, RCN2, NKIRAS1, SCCPDH, FANCM, RNF32, SYCE2, CATSPERT, MIMT1, WDR88, CCDC87, C16orf46, EFCAB6, ARL14EP, FIMP1
